Structure: Dpppp
Species: Caenorhabditis elegans
Database: Alliance of Genome Resources curated wild-type expression
Description: embryonic cell
Identifier: WBbt:0006329
Parent terms: is a embryonic cell

Genes expressed here (2):
- pes-1 (Forkhead box protein pes-1): (Nematoda Life Stage, in situ reporter) PMID:8162851
- fkh-2 (Forkhead box protein fkh-2): (Nematoda Life Stage, in situ reporter) PMID:11044397
